Organism: Mus musculus
Source: Alliance of Genome Resources disease annotations
Evidence codes: IEA electronic annotation; TAS traceable author statement

Associated genes (6):
- Pdgfb (platelet derived growth factor subunit B): implicated via orthology, IEA based on PDGFB (Hsa)
- Smarce1 (SWI/SNF related BAF chromatin remodeling complex subunit E1): implicated via orthology, IEA based on SMARCE1 (Hsa)
- Pten (phosphatase and tensin homolog): implicated via orthology, IEA based on PTEN (Hsa)
- Mn1 (Mn1 proto-oncogene, transcriptional regulator): implicated via orthology, IEA based on MN1 (Hsa)
- Sufu (SUFU negative regulator of hedgehog signaling): implicated via orthology, IEA based on SUFU (Hsa)
- Nf2 (neurofibromin 2): implicated via orthology, IEA based on NF2 (Hsa)

Shown not to apply (1):
- Nf2 : not implicated, TAS (Nf2<tm1Tyj>) PMID:9553042

Disease: familial meningioma
Identifier: DOID:4586
Parent terms: is a meningioma; is a Hereditary Neoplastic Syndromes
